# GABRD

Organism: Homo sapiens
Source: Harmonizome dataset Pathway Commons Protein-Protein Interactions
Set type: interacting protein
Association: protein-protein associations from low-throughput or high-throughput protein-protein interaction data
Measurement: association by data aggregation

gamma-aminobutyric acid (GABA) A receptor, delta. Gamma-aminobutyric acid (GABA) is the major inhibitory neurotransmitter in the mammalian brain where it acts at GABA-A receptors, which are ligand-gated chloride channels. Chloride conductance of these channels can be modulated by agents such as benzodiazepines that bind to the GABA-A receptor. The GABA-A receptor is generally pentameric and there are five types of subunits: alpha, beta, gamma, delta, and rho. This gene encodes the delta subunit. Mutations in this gene have been associated with susceptibility to generalized epilepsy with febrile seizures, type 5. Alternatively spliced transcript variants have been described for this gene, but their biological validity has not been determined. [provided by RefSeq, Jul 2008] (NCBI Entrez Gene Database, 2563)

Genes (3):
- UBC (ubiquitin C)
- UBQLN1 (ubiquilin 1)
- UBQLN4 (ubiquilin 4)

Link: http://www.ncbi.nlm.nih.gov/gene/2563
